Organism: Drosophila melanogaster
Source: Gene Ontology annotations
Aspect: biological process
Evidence codes: IBA biological aspect of ancestor; IDA direct assay; IEA electronic annotation; ISS sequence or structural similarity

Genes annotated directly (14):
- HisCl1: involved in, IDA PMID:11714703
- NKCC: involved in, IBA
- kcc (kazachoc): involved in, IBA
- Best1 (Bestrophin 1): involved in, IDA PMID:18955594; IDA PMID:23056495
- ClC-a: involved in, IEA; ISS; IBA
- tty (tweety): involved in, ISS PMID:16219661
- Clic: involved in, IDA PMID:17985355; IBA
- ClC-b: involved in, IEA
- ClC-c: involved in, IEA
- Ncc69: involved in, IDA PMID:19828839; IBA
- ort (ora transientless): involved in, IDA PMID:11714703
- GluClalpha: involved in, IDA PMID:8702744
- icln (icln): involved in, IEA
- CG3638 (uncharacterized protein): involved in, ISS PMID:16219661

Genes annotated directly: involved in, ISS (5):
Best2 Best3 Best4 CG6938 wwk

Further genes annotated to more specific terms (27):
- CG9702 (uncharacterized protein)
- Ae2 (Anion exchanger 2)
- Prestin (prestin)
- Rdl (Resistant to dieldrin)
- CG5404 (uncharacterized protein)
- SecCl
- CG6125 (uncharacterized protein)
- DAT (Dopamine transporter)
- alka (alkaliphile)
- CG10353 (uncharacterized protein)
- CG8916 (uncharacterized protein)
- CG6928 (uncharacterized protein)
- CG5002 (uncharacterized protein)
- CG7912 (uncharacterized protein)
- CG14969 (uncharacterized protein)
- Ndae1 (Na[+]-driven anion exchanger 1)
- CG6927 (uncharacterized protein)
- Grd (Glycine receptor)
- subdued (subdued)
- Lcch3
- CG10413 (uncharacterized protein)
- Esp (Epidermal stripes and patches)
- CG9717 (uncharacterized protein)
- Nha1 (Na[+]/H[+] hydrogen antiporter 1)
- pHCl-2
- pHCl-1
- CG12773 (uncharacterized protein)

GO term: chloride transport
The directed movement of chloride into, out of or within a cell, or between cells, by means of some agent such as a transporter or pore.
Identifier: GO:0006821
Parent terms: is a monoatomic anion transport; is a inorganic anion transport
Child terms with annotated genes: transepithelial chloride transport (3); chloride transmembrane transport (45)
